regulation of T cell activation
Xenopus laevis, Gene Ontology annotations

Any process that modulates the frequency, rate or extent of T cell activation.

Identifier: GO:0050863
Synonyms: regulation of T lymphocyte activation; regulation of T-cell activation; regulation of T-lymphocyte activation
Parent terms: is a regulation of lymphocyte activation
Regulates: regulates T cell activation
Child terms with annotated genes: regulation of T cell proliferation (4); regulation of T cell differentiation (9); regulation of alpha-beta T cell activation (6); negative regulation of T cell activation (5); positive regulation of T cell activation (8)
Aspect: biological process
Evidence codes: IEA electronic annotation

Genes annotated directly: acts upstream of or within, IEA (10):
btn2a2.L, btn2a2.S, cd274.L, cd86.S, icoslg.S, pdcd1l2l.L, pdcd1lg1.L, pdcd1lg2.L, vtcn1.2.L, vtcn1.L

Further genes annotated to more specific terms (18):
vsig4.L, sh3rf1.S, foxo3.L, hsph1.S, cd28.L, cblb.S, bcl6.S, cblb.L, hsph1.L, cd28.S, pag1.S, brd4.L, pag1.L, klhl25.L, sox12.S, brd4.S, bcl6.L, ambra1.S
